Organism: Homo sapiens
Source: Harmonizome dataset GeneRIF Biological Term Annotations
Set type: biological term
Association: gene-biological term associations from literature-supported statements describing functions of genes
Measurement: association by literature curation

Genes (13):
AMACR AQP2 ARHGAP4 AVP AVPR2 DCN NCAM1 PAX2 PAX8 RCN1 S100A1 TGFB1 TGM2

Set: nephrogenic
